# PMC6547541-13059 2019 1713 MOESM2 ESM.xlsx-PageRank DN-Unnamed 36

Organism: Homo sapiens
Source: Enrichr library Rummagene signatures
Set type: gene sets mined from supplementary tables of open-access papers
Resource: https://rummagene.com/

Labelled down (180):
TADA3, RPS2, OTUD7B, RNF41, RPLP0, TRAF7, PARP10, POU6F2, MPV17L2, MBTD1, IRF6, PCK1, ETS1, TNFRSF1B, FKBP8, SFPQ, PTPA, MTA1, FZD5, ZNF362, PINK1, ZNF597, SMYD3, SIX3, PYHIN1,
SMAD6, LANCL2, MYBBP1A, SCYL1, WDR5, CRTC2, NOP2, E2F1, NR2F2, ILK, MNAT1, RHOG, MED1, FBXW11, RPL7, JUN, HIF1A, MET, MKKS, MED25, CHD8, MED15, RPLP0P6, TRIB2, TARBP2,
HMGA1, SMARCB1, KAT5, NR5A2, SNAPC5, ZNF618, KIAA1958, TCF19, U2AF2, PROX1, PSMB10, EP300, EIF2AK3, POM121C, SCAP, HAMP, FGF10, TAF6, MRTFA, NKX6-1, SNRPA, MKNK1, TGIF2, SAV1, ZNF513,
SMARCD1, SLC9A1, TOP1, MNDA, TRIM8, NPNT, THRAP3, PATZ1, SMG5, RLIM, RBPJ, LTF, P2RY1, MNT, MEGF8, PRKDC, PTK2B, RBX1, OTX1, MLLT1, TAF11, IRAK1, MKNK2, ESR1, SUPT5H,
TAF8, RPL9, POM121B, RBM14, SAMHD1, HNRNPUL1, KLF6, RUVBL2, BUD23, XRCC6, POU2AF1, PIWIL4, ZBTB16, ZNF444, RBM39, SCRT2, SMO, ZMIZ2, ZNF524, ZNF704, ONECUT1, TRIM38, RAB27A, HMG20B, TRIM62,
MYBL2, ORC1, RGS2, SAFB2, DNAJC2, TET2, STK16, POM121, MAP3K5, RAF1, TFE3, POLD1, TSPAN8, TEAD4, RTF1, MED12, TRIM11, HNRNPAB, PBX1, MAML1, ITGA6, NOS1, MAP2K3, SNRNP70, RPL39,
SMAD1, LSM14A, RBM14-RBM4, IRF7, ERP29, STAT1, HIRA, SIRT6, PRKD2, PDPK2P, F12, TIPARP, ZFP36, MAVS, OLIG1, SOX8, MORF4L1, NEDD4L, ZNF205, SPRED2, S1PR1, SORBS3, TRADD, NFKBIL1, ERCC3,
HSBP1, NFIA, TCF3, WWC1, PDPK1

Study: PMC6547541
